Gene set: Gonococcal conjunctivitis
Species: Homo sapiens
Database: Enrichr library Rare Diseases AutoRIF ARCHS4 Predictions
Set type: genes associated with a disease
Resource: https://amp.pharm.mssm.edu/geneshot/

Genes (200):
PRKCD, ICAM3, CXCR1, HLA-E, EFHD2, SERPINA3, ABCC6, ITIH4, HCK, NR1I2, HLA-C, ARG1, DUSP9, VSIR, AGFG2, GPC3, ORMDL3, TCIRG1, KNG1, FGFR4, C8A, C3, FTCD, ABCG8, APOC1,
C2, CYP4F3, ABCC2, MOGS, C1S, ORM1, ADAM8, UGT2B10, CTDSP1, SERPINA1, SERPIND1, FGA, SLC13A5, A1CF, MST1, ACAA1, HPR, KIAA2013, SERPING1, PCK2, APOH, CP, ANG, CYP2D6, RGS14,
TM4SF5, CHST15, SERPINA11, RBP4, HLA-A, PLA2G12B, ABTB1, FPR1, ARSL, HGFAC, NADK, HYAL1, HPD, THEMIS2, APOA2, CPPED1, ASGR1, CFI, HNMT, CORO1A, C8B, ITIH1, GJB1, UGT2B7, ZDHHC18,
TNFRSF1A, VASP, SECTM1, FMNL1, SLC2A2, UNC93A, SERPINA4, FMO5, TRAPPC14, PRODH2, OXER1, WAS, MBL2, CPB2, APOC4-APOC2, RP11-903H12.5, GLT1D1, ABCB4, LILRB3, SERPINA5, ASGR2, C5, ADH6, CIDEB, SHKBP1,
F10, POR, APOC3, CPN1, FGB, CFB, F12, MLXIPL, MAT1A, TNFRSF10C, NCF1, GPSM3, SPI1, AMBP, SERPINF2, KHNYN, DPYS, C1RL, NAGLU, F11, VNN1, MMP25, F2, FABP1, SLC22A7,
ADGRE5, F7, A2M, ITIH2, NBEAL2, FGG, IGFBP1, IL13RA1, AHSG, SNTB1, GLTPD2, MST1P2, APOA5, NFAM1, AGT, C4BPA, ALB, ARRB2, SELENOP, FGL1, STAT6, IFITM3, HMGCS2, ARAP1, OAF,
PLG, HPX, SERPINA7, C4A, HAL, APOB, ACOX2, APOM, MSRB1, ORM2, HNF4A, G6PC1, LRRC25, STXBP2, AGXT, ITIH3, NR1H4, R3HDM4, HPN, HGD, RXRA, CEACAM3, NCF1B, LRP10, VTN,
SERPINC1, SERPINF1, SLC22A1, PCSK6, BPIFB2, LRG1, SLC39A14, SMLR1, INHBC, OGFR, SMAP2, SAA4, ARHGAP27, SEMA4G, SLC38A3, PCYT2, GLYCTK, C2orf72, SLC7A7, PAH, PROC, CSF2RB, F5, MYO1F, ALDH4A1
